Organism: Bos taurus
Source: Gene Ontology annotations
Aspect: biological process
Evidence codes: IBA biological aspect of ancestor; IEA electronic annotation; ISS sequence or structural similarity

Genes annotated directly (4):
- AURKB (aurora kinase B): involved in, IEA; ISS
- KIF4A (kinesin family member 4A): involved in, IEA
- MAP10 (microtubule associated protein 10): involved in, ISS; IBA; IEA
- RACGAP1 (Rac GTPase activating protein 1): involved in, IBA

GO term: mitotic spindle midzone assembly
The cell cycle process in which the aggregation, arrangement and bonding together of a set of components forms the spindle midzone.
Identifier: GO:0051256
Synonyms: mitotic spindle midzone biogenesis; mitotic spindle midzone biosynthesis; mitotic spindle midzone formation; spindle midzone assembly involved in mitosis; spindle midzone biogenesis involved in mitosis; spindle midzone formation involved in mitosis
Parent terms: is a spindle midzone assembly; is a mitotic cell cycle process; part of mitotic spindle elongation; part of mitotic spindle assembly
